Set: regulation of keratinocyte differentiation
Species: Homo sapiens
Database: Harmonizome dataset GO Biological Process Annotations 2025
Description: Any process that modulates the frequency, rate or extent of keratinocyte differentiation. (Gene Ontology, GO_0045616)
Link: http://amigo.geneontology.org/amigo/term/GO:0045616
Set type: biological process
Association: gene-biological process associations from curated gene annotations
Measurement: association by literature curation

Genes (31):
- ABCA12 (ATP binding cassette subfamily A member 12)
- AQP3 (aquaporin 3 (Gill blood group))
- CYP27B1 (cytochrome P450 family 27 subfamily B member 1)
- ERRFI1 (ERBB receptor feedback inhibitor 1)
- ETV4 (ETS variant transcription factor 4)
- EXTL3 (exostosin like glycosyltransferase 3)
- FOXC1 (forkhead box C1)
- HOXA7 (homeobox A7)
- IL20 (interleukin 20)
- MACROH2A1 (macroH2A.1 histone)
- MACROH2A2 (macroH2A.2 histone)
- MBD4 (methyl-CpG binding domain 4, DNA glycosylase)
- NCOA3 (nuclear receptor coactivator 3)
- NME2 (NME/NM23 nucleoside diphosphate kinase 2)
- NUMA1 (nuclear mitotic apparatus protein 1)
- OVOL2 (ovo like zinc finger 2)
- PKP1 (plakophilin 1)
- PLAAT4 (phospholipase A and acyltransferase 4)
- PRKCH (protein kinase C eta)
- REG3A (regenerating family member 3 alpha)
- REG3G (regenerating family member 3 gamma)
- ROCK1 (Rho associated coiled-coil containing protein kinase 1)
- ROCK2 (Rho associated coiled-coil containing protein kinase 2)
- SGPP1 (sphingosine-1-phosphate phosphatase 1)
- SPRR5 (small proline rich protein 5)
- SRSF6 (serine and arginine rich splicing factor 6)
- TRIM16 (tripartite motif containing 16)
- VDR (vitamin D receptor)
- ZBED2 (zinc finger BED-type containing 2)
- ZFP36 (ZFP36 zinc finger CCCH-type)
- ZFP36L1 (ZFP36 like 1 zinc finger CCCH-type)
